# response to metformin

Organism: Homo sapiens
Source: miEAA, miRPathDB GO Biological process mature

microRNAs (2):
- hsa-miR-130a-3p
- hsa-miR-130b-3p
